# ZNF529 (zinc finger protein 529)

Organism: Homo sapiens
Source: GTRD 20.06
Method: at least one ChIP-seq meta-cluster of the factor in the promoter, -1000 to +100 bp from the transcription start site

Bound genes (55):
AC135050.5, ADA, AL161668.2, ALDOA, ATF6B, ATP2C2, BIRC6, BRWD1, C1orf159, CELSR1, CWC25, DOCK2, DRG2, ENSG00000225760, ENSG00000250536, ENSG00000253570, ENSG00000254929, ENSG00000255568, ENSG00000266960, ENSG00000267179, ENSG00000267321, ENSG00000279433, FEM1C, FRMD7, GFRA4,
GJB6, GSTO1, HIVEP3, IL26, KAT8, KRT8P14, LINC00452, LINC00676, LINC01775, LOC400622, MICAL2, MIR5586, MTO1, NOL6, NTAN1P1, OTOG, PEG10, RMP24P1, SDC4, SGCE, SLC25A6, SLC35A3, SUZ12, THRA, TRIM15,
TTC1, WHRN, Y_RNA, ZNF174, ZSCAN32
